Organism: Homo sapiens
Source: Alliance of Genome Resources disease annotations
Evidence codes: IAGP association of genotype and phenotype; IEA electronic annotation

Associated genes (5):
- CACNA1S (calcium voltage-gated channel subunit alpha1 S): implicated, IAGP PMID:7847370; IAGP | implicated via orthology, IEA based on Cacna1s (Mmu)
- KCNE3 (potassium voltage-gated channel subfamily E regulatory subunit 3): implicated, IAGP PMID:11207363
- SCN4A (sodium voltage-gated channel alpha subunit 4): implicated via orthology, IEA based on Scn4a (Mmu) | implicated, IAGP PMID:15645704; IAGP
- SCNN1B (sodium channel epithelial 1 subunit beta): implicated via orthology, IEA based on deg-1 (Cel)
- TUBB1 (tubulin beta 1 class VI): implicated via orthology, IEA based on mec-7 (Cel)

Disease: hypokalemic periodic paralysis
An autosomal dominant familial disorder characterized by recurrent episodes of skeletal muscle weakness associated with falls in serum potassium levels. The condition usually presents in the first or second decade of life with attacks of trunk and leg paresis during sleep or shortly after awakening. Symptoms may persist for hours to days and generally are precipitated by exercise or a meal high in carbohydrates. (Adams et al., Principles of Neurology, 6th ed, p1483)
Identifier: DOID:14452
Synonyms: familial hypokalemic periodic paralysis; familial periodic paralysis; HOKPP; HYPOKPP; HYPOPP; Periodic Paralysis- Hypokalemics
Parent terms: is a familial periodic paralysis
